Olig2 (oligodendrocyte transcription factor 2)
Rattus norvegicus, TransmiR v3, ChIP-seq

Level 1: binding at a predicted promoter (3):
rno-mir-9b-2, rno-mir-582, rno-mir-330
